Organism: Homo sapiens
Source: SynGO expert annotations, shown on human orthologs

Genes annotated directly (6):
- ACTB (actin beta): (Cultured neurons, Over-expression, Antagonist / agonist, Confocal, Optical physiology) PMID 18341992
- ACTN4 (actinin alpha 4): (Cultured neurons, Over-expression, Confocal) PMID 25944910
- ACTG1 (actin gamma 1): (Intact tissue, Antibody, Electron Microscopy) PMID 9875357
- ACTN2 (actinin alpha 2): (Cultured neurons, Over-expression, Confocal) PMID 25007055
- DBNL (drebrin like): (Cultured neurons, RNAi / shRNA, Over-expression, Confocal) PMID 18829961
- CAMK2B (calcium/calmodulin dependent protein kinase II beta): (Intact tissue, Cell-free system, RNAi / shRNA, Over-expression, Electron Microscopy, Two-photon microscopy, Fluorescence recovery after photobleaching, Western blot) PMID 17404223

Synaptic term: structural constituent of postsynaptic actin cytoskeleton
Identifier: GO:0098973
Parent terms: under structural constituent of postsynapse
